Set: decreased long bone epiphyseal plate size
Species: Mus musculus (genes given as human orthologs)
Database: Harmonizome dataset MPO Gene-Phenotype Associations
Description: reduced size of the cartilaginous center of ossification located at one or both ends of bones between the epiphysis (end) and the diaphysis (shaft) of long bones; longitudinal growth of the bone occurs at the plate during development in children and juveniles (Mammalian Phenotype Ontology, MP_0006396)
Link: http://www.informatics.jax.org/searches/Phat.cgi?id=MP:0006396
Set type: phenotype
Association: gene-phenotype associations from phenotyping studies of knockout mice
Measurement: association by various assays depending on phenotype

Genes (26):
ALPL, ATF2, CLEC2D, CSGALNACT1, CTSV, ESR1, FGF23, FGFR3, FGFRL1, GGT1, GLG1, IGF1, IHH, IRS1, KIF3A, MEX3C, MIR140, NPPC, NPR2, PAPSS2, PTHLH, PTPN2, SLC37A4, SPRED2, THRB,
TNNT3
